# Radiation induced meningioma

Organism: Homo sapiens
Source: Enrichr library Rare Diseases AutoRIF ARCHS4 Predictions
Set type: genes associated with a disease
Resource: https://amp.pharm.mssm.edu/geneshot/

Genes (200):
TCF3, KLF16, FUBP3, MGAT4B, STRN4, NONO, FBXL19, LONP1, ZDHHC5, CDCA5, MCM2, SENP3, EIF4G1, INPPL1, TMEM250, NSD2, CLUH, DCAF15, PSMD3, ETF1, LRRC59, TAOK2, ICMT, HNRNPAB, PRRC2A,
PGAM1, FKBP4, UBTF, TRRAP, SLC7A1, USP5, IPO4, UBE3C, YBX1, CLTC, AKT1S1, UPF1, CAD, SMG5, RNF40, RAB35, MYBBP1A, RACGAP1, HYOU1, MYBL2, KHSRP, RANGAP1, KDM5C, AP2M1, CEP55,
ILF3, GCN1, CDC42BPB, SRRT, AP1S1, AP3D1, TTLL12, ANLN, TRIM28, NOP14, SMARCD2, RAVER1, SNRNP200, CAPNS1, APH1A, ABL1, INTS1, SURF4, HUWE1, E2F1, EIF3B, BAX, NCAPG2, SSRP1, CARM1,
NCLN, DAZAP1, GATAD2A, PIP5K1A, GTF3C1, CHD4, DHX37, EEF2, MTA2, SLC1A5, MYO1C, NCAPD2, SND1, HDGF, U2AF2, SLC25A10, PTBP1, SLC4A2, GIPC1, ATAD3A, WDR1, BAG6, ANKRD52, PCNX3, MOGS,
PSMD2, MCM4, WDR5, NUP205, YKT6, EIF3C, HCFC1, HNRNPL, UBA1, SHMT2, IQGAP3, SPINDOC, PTPA, FOXM1, CENPB, ESPL1, JPT2, SEPTIN9, LMNB1, GANAB, SF3B3, ALYREF, SZRD1, TRIP6, STIP1,
RPS6KA4, GNB2, VARS1, TAF15, EPHB4, AHCY, DDX54, PRPF8, BLTP2, ARHGAP11A, SUPT6H, ZMYND19, FLII, PPP1R14B, CALR, SEC61A1, PLCB3, MAPKAP1, FAM120A, MLEC, PKM, PRPF19, CCT7, XPOT, PRKCSH,
KPNB1, SLC39A7, ZC3H7B, RAD23B, POM121, IRAK1, PES1, SMPD4, ERF, H2AX, DHX9, UBE2S, PPM1G, EIF5A, VCP, MAZ, PHRF1, RCC2, LMNB2, NACC1, HDLBP, SCRIB, NME2, KIFC1, NELFB,
CERS2, EIF4H, POLD1, RAB1B, LARP1, ACTN4, NOP9, SMARCD1, MTA1, TSPAN17, TFDP1, TPX2, CDK16, CCAR2, PIEZO1, FLNA, SHC1, HNRNPUL1, DDB1, ZNF598, IPO7, INCENP, SCAF1, NOC2L, TKT
